GO term: channel activity
Species: Danio rerio
Database: Gene Ontology annotations
Description: Enables the energy-independent facilitated diffusion of a solute through a transmembrane aqueous pore or channel. Stereospecificity is not exhibited but this transport may be specific for a particular molecular species or class of molecules.
Identifier: GO:0015267
Synonyms: channel/pore class transporter activity; nonselective channel activity
Parent terms: is a passive transmembrane transporter activity
Child terms with annotated genes: monoatomic ion channel activity (366); ammonium channel activity (3); water channel activity (4); glycerol channel activity (1); wide pore channel activity (23); gated channel activity (283); narrow pore channel activity (10)
Aspect: molecular function
Further genes annotated only to more specific terms: 387
Evidence codes: IBA biological aspect of ancestor; IDA direct assay; IEA electronic annotation

Genes annotated directly (1):
- panx1b (pannexin 1b): enables, IDA PMID:24194896; IEA

Genes annotated directly: enables, IEA (10):
- apnl (actinoporin-like protein)
- aqp10b (aquaporin 10b)
- aqp11 (aquaporin 11)
- aqp4 (aquaporin 4)
- aqp7 (aquaporin 7)
- aqp8b (aquaporin 8b)
- best1 (bestrophin 1)
- best2 (bestrophin 2)
- best4 (bestrophin 4)
- pknox2 (pbx/knotted 1 homeobox 2)

Genes annotated directly: enables, IBA (4):
bcl2b bcl2l16 boka mpv17
